GO term: carnitine transmembrane transport
Species: Caenorhabditis elegans
Database: Gene Ontology annotations
Description: The directed movement of carnitine across a membrane.
Identifier: GO:1902603
Parent terms: is a carnitine transport; is a transmembrane transport
Aspect: biological process
Evidence codes: IBA biological aspect of ancestor

Genes annotated directly (1):
- dif-1 (Protein dif-1): involved in, IBA
